Organism: Homo sapiens
Source: Harmonizome dataset GO Biological Process Annotations 2015
Set type: biological process

Genes (1120):
ATP1B1, SLC12A5, ABCB6, CRHR1, STRAP, PTGES2, ADD1, KDF1, GK, LARGE1, VCAM1, MTSS1, QSOX2, SCN7A, ALOX12, OTC, AVPR1A, VAPB, SH3BGRL3, LAT, POTEI, AQP4, IRS2, S1PR4, SLC4A3,
NPC1, CYP7A1, TMBIM6, C7, NR1D1, LGALS1, FOXP3, ATP1A4, INPP4B, ATP6V1C1, PDILT, BBS1, BAD, SLC18A2, TRIM24, IRS1, CCL14, OMA1, PPP1R3G, DRD2, ATP1A3, ACADL, CYSLTR1, TRPM7, PKHD1,
C5AR1, CUTC, SLC39A13, HMOX2, STK11, SLC2A4, AIFM1, CHMP4B, TMC8, FECH, PDX1, IREB2, TPCN2, LEP, NPC1L1, SERPINF1, SCARB1, BMP6, DRD4, CCDC47, PRKCA, HRH4, BCL2, ADCY9, NDFIP1,
SLC12A2, LYST, RASSF2, SCARA5, CCKAR, MT4, SPTA1, HYAL2, RPH3AL, SCNN1B, HK2, PRKAA1, BHLHA15, SLC25A37, FABP3, ATP6V1G1, TACR1, SESN3, TPT1, FABP4, NEUROD1, MBD5, ABCA1, MCOLN1, XCL1,
HTR2A, SMC5, KRT16, CCR7, ARRDC3, ABCA12, RAB38, USF1, NPTX1, POTEE, FTL, CTSK, COL14A1, KCNK3, STXBP5L, SLC26A4, GJA1, CXCR2, RFC1, FOXO3, SLC30A1, CYP4F12, FLT3, RACK1, ADCY7,
CAMK2D, ANG, ATP6V1G2, DDB1, GPR6, TF, LAMTOR1, SLC8A3, VGF, PKD2, SFXN2, CIAO3, NOX3, NHERF1, PRDX1, IDE, POLD1, ACSM2A, EIF5A2, SLC9A2, ADRB2, ASGR2, STOML2, GALR1, DLD,
GNA13, PPARG, CYP4A11, SASH3, AQP10, ATP2A1, ALAS2, TMPRSS3, ERP44, SELENOV, NME9, VPS54, TPP1, DNA2, CHST3, AGTR1, ELANE, MUC4, NMUR2, CPB2, SCO2, RPS24, CRY2, CCL13, TINF2,
RHCG, CUL5, ESR1, CLDN1, CNOT12, RC3H2, MICU1, TNFRSF13C, MYC, ERN1, GPX2, PINX1, ADIPOQ, LCK, FOXA1, CHRNA1, PDIA3, PTH, B2M, RAG1, CCL23, GPR55, SLC39A6, ITPR3, BCAP31,
PTGES3, CCL11, LCN2, CDH23, TFAP2B, ADCY5, ADCY4, JPH4, PIK3CB, PPP2R3C, PTH1R, PTHLH, TERF1, TMEM79, CLDN16, RNLS, SFXN4, CD34, ZG16B, SLC22A12, FLG, EPHX2, ADRB3, TNFSF14, DHPS,
ATP4A, CLDN4, CALB1, SLC30A5, FOXO1, CYP27B1, POTEF, ACADVL, STIM2, NLE1, CARTPT, ANKRD11, NCDN, NPTN, PIK3CG, FADD, ATP2B4, WDTC1, HSPB1, JAK2, TXNDC16, NELL2, EDN2, CARMIL2, AVP,
SIN3A, PRCP, TRAF6, MCUB, SLC4A4, NR1D2, PDE4B, FH, GRIK2, SMG6, NCOR1, LPAR2, PRKDC, SELENOT, NDN, SLC34A3, SLC40A1, P4HB, CCR9, TCIRG1, LPCAT1, AQP7, BCL2L11, ACO1, JCHAIN,
ATP6V0C, DGAT2, CCR5, HEXB, FXYD1, RBP4, SLC12A1, SELENOW, PAX6, ATP6V0B, APOE, MEX3C, ABCA2, GHRHR, DCLRE1C, AGTR2, BDKRB1, HOMER2, P2RX4, SAA1, PRKN, TBXAS1, FITM2, APOC3, PRNP,
KRT1, BTBD9, LRRC8A, LYN, KCNMA1, MEN1, CLN6, SCO1, SGCZ, KCNJ2, ADCY1, PRKAR1B, CYP4F2, PLSCR3, S1PR1, ERO1B, WHRN, AQP11, NOX4, ATP6V1H, APOM, TRPC7, NPFF, GNAS, CALB2,
SYPL2, P2RX7, COL2A1, IKBKG, PIK3R1, HPN, SCNN1G, CA2, POLD4, GRIN1, H3-4, PML, AMPD2, SLC39A14, MT3, MYO5B, KDR, LIPA, GNG3, JAM3, CYTL1, HACD3, TNFRSF13B, RFX6, DRD5,
SLC31A2, PRR4, PLCE1, GPRC5B, OXT, PMAIP1, TMX3, PSEN1, SLC26A9, SLC11A1, CYP26B1, IDUA, RTEL1, SLC4A7, GPX1, CD55, PLA2G6, PDIA4, OAS1, ZNF236, GDF2, SLC4A1, ATP1A1, IGF1, PDGFRA,
TXNDC2, ZSCAN4, IL1A, HOMER1, RPA1, HRC, TAC1, CLCN6, RHOT2, CFL2, TNNI3, FGFR4, IKBKB, AQP2, INPP5K, BDKRB2, SLC9A9, TJP1, PRKCE, LIPG, GALR2, FKBP1A, PDK3, XRCC6, ADGRF5,
P2RY1, LDLR, TRPM1, LCAT, MLXIPL, CYBRD1, PDIA5, CAV3, BDH2, INS, IL6, DMPK, SLC8B1, FLVCR1, RGN, TRMT10A, ERFE, TULP1, FIS1, DISC1, HERPUD1, SLC26A6, TXNDC11, PRKAR2B, HRH3,
GCNT2, CHRM2, MUC17, ADCYAP1, CCR1, INSR, SESN2, APC, OXTR, TYRO3, TXNRD1, CALCA, QSOX1, NGFR, ZC3H8, GLRX, CCDC22, AQP6, PLA2G12B, DLG4, ADRA1B, C3AR1, CLNS1A, ATP2C1, SLC29A1,
ADRA2A, ABCC2, PLCG2, CXADR, NR1H2, HEPH, PPP3CA, CEBPA, TESMIN, USF2, G6PC2, ZNF675, POLE, ATP6V1G3, RFC2, POLA2, PRKAA2, ADCY8, GATA2, GPR12, PARP3, KCNJ10, CACNA1C, APOB, FFAR2,
HCRT, ATP7A, EDNRA, CTSH, TMEM165, PIP, GCM2, NR5A2, PPP1R13L, CCL3, RPA2, ANK2, AKR1C1, GRXCR1, IL1B, PPP3CB, ZNF830, TERF2, CD24, POLA1, FGF23, TNFRSF11A, ABCG5, C1QTNF3, CFTR,
SOAT1, GHRL, SLC12A7, ASPSCR1, SV2A, CNNM2, TEP1, CHERP, PDK4, NBN, HK3, PTCH1, ACTG1, CCNB2, CRY1, CCL5, ATP5F1B, POLE2, LPL, FANCC, VSIG1, MYB, CRTC2, PDGFRB, GIPR,
RHOT1, CCL28, LRP6, DBH, PTPRC, DRD1, XBP1, ZBTB18, CYP11B2, CLIC4, TP63, GIGYF2, KCNH2, MECOM, GLRX2, XK, SLC4A2, GAPT, PTGER3, APEX1, AVPR2, CYP11B1, PPT1, GPAM, AXL,
WNT7B, CASR, ABL1, APOA2, JAK3, CMA1, LARGE2, TXNDC8, FOXN1, G6PC1, SFXN3, ICAM1, FBXL5, GRIK5, TMX2, ATP6V1B1, AQP8, FAM20A, PRIM2, TRPC6, SLC24A2, FTO, NCSTN, SLC9A1, NCKAP1L,
HTR2C, PRKCB, ILDR2, PDE6A, TLR9, CXCR3, GIP, SLC4A8, NAPSA, PROK2, TMEM64, DRD3, EGFR, IL2, MICU2, XIAP, ALOXE3, LDB2, SIRT1, SLC4A10, GRM1, TBC1D20, SART3, LIG1, SLC9A4,
CA12, TNFSF11, LPAR1, SOD1, MAFG, CST4, SLC30A4, EHD1, SLC24A4, ATM, SLAMF8, ALOX12B, PLG, ANGPTL4, NSMCE2, MTNR1B, NKX2-3, APP, ATP6V1A, AMPD3, HPX, CCL1, TXNDC12, TRPV5, RAC1,
TXNDC5, MELTF, ADCY2, SLC22A17, SFXN5, FTH1, WRN, SLC6A12, PFKM, CCL2, CASP3, F2R, PVALB, TMTC2, TXNL1, AVPR1B, NUS1, MEF2C, ATP6V0A2, S100A14, CCR3, DCLRE1B, HMOX1, TXNDC15, RAP1GDS1,
LDB1, TLR4, STN1, CDH1, STAT3, TRPC5, TRDN, PIF1, TERF2IP, CXCL12, GAA, POC1B, SLC4A5, SLC66A1, FGGY, SLC34A2, CSRP3, JPH3, TRPV4, PCK2, SLC9A6, FEN1, LCN1, UMOD, SKIL,
PPARGC1A, RPS6, APOA5, STC2, MYLIP, ATP6V0A4, SLC8A1, FGF2, TUSC3, CLCN3, DDIT3, HKDC1, ATP6AP1, CXCL13, CACNA1F, SLC9A3, SCX, GAK, AZGP1, RMI1, JPH1, TNS2, TXNDC9, TET2, CACNB4,
SLC34A1, CHRNA9, ATP6V1C2, CCKBR, SH2B2, KCNN4, PRDM14, BBS10, XCR1, ATOX1, SLC46A1, HAMP, MALL, ADORA1, KNG1, SMDT1, GATA4, NNT, SCNN1A, SPOP, IHH, TXN, PIGR, ADCY6, ANKRD26,
SLC16A1, CHMP2B, DGAT1, CDH3, OIT3, ADRB1, PIK3R2, PKP2, PRLH, SNCA, STAU1, SLC39A4, XRCC5, CCL21, ATP12A, FOXC1, KCNA1, ATP13A4, HJV, CCL7, SFN, CNGB1, CLN3, PCK1, TGM2,
ATP6V1B2, HTT, S1PR3, POMC, SLC4A9, NME8, EDN3, CREBBP, LTF, SLC31A1, IL20RB, DEDD2, SHANK3, TRERF1, NPY2R, NOL3, NR1H3, MT2A, RFC5, PIK3CD, RPS17, APOC2, PBLD, TERT, GPR3,
STAT5B, RAB11A, CRTC3, GTF2I, RORA, LRRK1, EGLN2, CXCR4, GJB6, PTK2B, DNAJC10, NEDD4L, LYZ, RIPK3, SRF, PDK2, SOD2, PTPN2, MCHR1, STEAP2, UCP2, FLG2, OPRL1, CCL15, GSR,
VEGFA, KEL, FOXA3, TMPRSS6, HRNR, GLP1R, APOC4, GCK, ABL2, ACD, IBTK, SLC46A2, SLC9A7, CD38, RAB11FIP2, PDE6B, STEAP4, SLC25A27, CIDEA, BAX, AIPL1, ATP6V1D, PCNA, HAAO, P2RY2,
COL9A1, RAB39A, RAD51D, ATP6V1E2, HIF1A, MCUR1, HFE, GRINA, GNAT2, C5, HOXA13, ADRA1A, GCLC, PEX2, RIC3, RYR2, SOX4, GBA1, RYR3, MUC6, RFC4, CACNA1A, RC3H1, FFAR1, MUC2,
KCNJ11, NOX1, RPA3, CCL8, NPC2, E2F4, AACS, F2RL1, SLC7A8, AQP1, TXN2, HNF1A, DNAJC16, CKB, FASLG, HOXB6, CHRNA10, SOX9, JPH2, LRP5, PRKACB, ABCG8, PLN, HNF4A, GCGR,
STAT1, TFR2, GCKR, P2RY4, AQP5, ATP1A2, UTS2, CD7, TMX4, KCNA5, ITPR1, CETP, MC3R, VDR, RFC3, APOA1, STAR, NMB, IFT88, RAC2, STEAP1, SELENOS, MUC13, ADAR, ABCG2,
KL, TTPA, ARF1, IL1RN, MTF1, PDIA6, SFTPD, IL31RA, MSTN, CUBN, TFF1, GLRX5, PLA2G10, GPIHBP1, ATP6V1E1, EGLN1, PAX2, MIEN1, SLC12A4, COMMD1, ACSM1, PRKACA, SLC25A28, AIFM3, FBXW7,
MIP, TRPC4, TXNRD3, ITGB1, ATP6V1F, MPL, ATP2B2, GPR21, RMDN3, RAD50, LIPC, CCR4, SP100, SLC26A3, SPNS2, CALR, IGFBP5, FKBP1B, TXNRD2, CCN2, STEAP3, NEO1, MRE11, ATP6V0D1, ADM,
CIB2, CCR10, CP, SLC30A8, ANXA7, PSEN2, LDLRAP1, RAB7A, BAK1, NOD2, CCR2, PRKAR1A, TFRC, KCNJ1, IMMT, SLC9A5, HTR2B, ERCC4, OPRPN, ALDOA, MET, UPK3A, ANXA1, ATP7B, ATP2A2,
ACSM3, ATP1B3, PDIA2, MCU, NCOA5, ALB, FXN, ABCG1, SLC25A23, CD52, CTNNB1, CCL19, EDNRB, CYBA, SFXN1, ACACA, SERPINA3, SELENOH, KLHL10, POLD2, STAT5A, PRIM1, BPIFA1, SFRP4, MPV17,
ATP1B2, SMC6, WDR48, CYB5R4, GNB1, CSF1, ERO1A, APLP2, ACP5, ATP6V0E2, TGFB1, GCNT4, TMEM97, RYR1, CPS1, ABCB7, IL7, CAV1, TCF7L2, KRIT1, MRAP2, RAB20, SSTR5, CORO1A, CNR1,
SMAD1, TNFAIP3, PCSK9, ATP6V0A1, FTHL17, GAS6, TRPM8, C1QTNF1, WNK4, CERT1, PRKAR2A, CAPN3, ANK3, CRH, ATXN2, PARP1, PICALM, FTMT, RRN3, TNFSF13B, DKC1, TRPC1, EPAS1, PRDX4, WDR36,
IL7R, ORMDL3, WFS1, GPER1, PRKACG, KLHL3, GLRX3, SOAT2, MCL1, CCR8, SRC, EPB42, LPAR3, TMX1, POT1, HK1, BBS4, GNA15, STC1, AMELX, SLC22A5, ADCY3, ARMS2, GOT1, ANGPTL8,
CLN5, POLD3, MIA2, AKT1, UTS2R, ANGPTL3, ENPP1, BLM, RPE65, CTC1, TH, TBXA2R, SLC11A2, MT1X, CALCB, SIDT2, NUBP1, DMD, SLC4A11, PTPN11, SLC9A8, SLC35G1, F2, SLITRK1, CHP1,
RHAG, ATP6V0D2, TEX15, AQP9, PKD1, ATP6V0E1, CCR6, POTEJ, AQP3, BARD1, PYGL, ACTB, PDE3B, DISP3, ANK1, AGT, RXFP3, MTM1, EDN1, CD40

Set: homeostatic process
Any biological process involved in the maintenance of an internal steady state. (Gene Ontology, GO_0042592)
Link: http://amigo.geneontology.org/amigo/term/GO:0042592
